Kinase: ROR2 (ROR family WNT receptor 2)
Species: Homo sapiens
Database: KEA3, prePPI library
Content: binding partners predicted by PrePPI

Interacting proteins (567):
CSNK1G2, PRKCD, VCL, RELA, ERBB2, NPHP1, CDKN2D, WNT5B, EPHB2, MAP4K3, DISC1, LCP2, WNT1, WNT7A, DDR2, TRAF2, HDAC1, FGFR4, PRKACB, TP73, DVL2, STAT3, TGFBR1, BCL2L1, BLK,
NPPC, PCDH8, PRKACA, CRKL, DUSP9, LRRK1, NUAK1, FGF6, ERBB4, ZEB2, HIPK1, EPHA10, GRB10, MAP2K1, EIF2AK2, C1orf94, PACSIN1, STK25, CCND3, SFN, BMP1, MERTK, MAPK3, KAT2A, HOXB2,
TGM2, WNT9A, YWHAQ, JAML, SQSTM1, FZD5, CSNK1A1, HIPK3, PKD1, CTNNB1, FGF4, CD8A, MAP4K5, HDAC7, PKN3, EPHA8, WNT10A, JAK2, DAB1, PRKCI, FLT3, NUCLEOLIN, EVC, TMEM216, GBX2,
SH3RF1, TCAP, MAPK1, TMEM17, MAP4K2, MCC, WNT8A, HOXC8, VEGFC, PLS3, LATS1, RPS6KA3, LHX1, YWHAB, ACVR1B, HOXD13, NPHS1, IKBKG, FLRT2, WNT4, FGF18, TBX18, ITCH, WNT2B, ATXN1,
SH2D3C, TP63, AMHR2, EFNB1, HOXA11, AURKA, TNK2, DCC, HDAC6, SH2B2, VCAM1, GDF5, YWHAG, HAPLN1, FOXF1, PRR20A, EPHB1, MSN, SOCS5, AKT2, FES, MAP3K20, KLHL10, MAP3K9, LAMC1,
IRAK1, DLX5, CSNK2B, NTRK2, CAV1, FUT8, SRPK2, APC, RPS6KA5, PAX1, STAT5B, SHH, MAP3K6, DOK1, MOV10, ITK, YWHAH, DDR1, BMP7, CCND2, IGF1R, PTPN11, LCK, DUSP10, WNT16,
NPM1, DAB2, ACVRL1, EMX1, CSNK1A1L, SHB, SMAD3, PDGFRB, CDH5, MEOX2, MOS, VRK3, PKDCC, EPHA1, MAGED1, TERF2, DBNL, AR, NXF1, SOCS1, SH2D3A, RB1, PAK1, WNT3A, FGF3,
BMX, PRKCB, FN1, INSR, STAT1, CSNK1D, ITGB1, ITGB3, EPB41L5, FYN, AKT1, MAP3K3, MUSK, SHROOM3, CHD7, DLL1, NOTCH1, PSEN1, NOTCH2, TNIK, FGFR3, MAP2K2, DLG3, LATS2, TYK2,
MAPK12, CAMK2A, CD2AP, MAPK14, CUL4A, STK3, ACVR2A, ITGB2, FGFR1, SH2D2A, EPHA4, CD8B, SORBS1, APP, PRRX2, MAPK10, GSK3B, PLAU, INVS, PSEN2, PTK2B, DLG1, SHC3, BCAR1, CSNK2A3,
EIF2AK3, HOXA2, GLI2, ERBB3, HOXB6, PRR20E, ZMYM4, KREMEN2, DLL3, EPHB4, CUL1, NTRK1, MXRA8, PRRX1, BMP6, WNT10B, NKX3-1, MESP2, MSX1, HDAC3, FGFR2, CEBPA, PRKACG, CHEK1, SMAD2,
MAPK8IP2, ACVR2B, TGFBR2, RBPMS, EGFR, MAP3K12, PYGO2, ROS1, CAV3, TCF15, BRCA1, BARX2, FLNA, CAMKK2, MAP3K1, COL5A1, MTOR, SOCS3, HSD17B3, TAOK3, PTPRF, PTK2, RIPK2, CTLA4, TBX3,
GJB2, ABL1, FLT1, GSC, BMPR2, AIDA, STK4, PLG, MAP3K21, DAXX, YWHAZ, LAMA2, SNCA, ARHGEF6, KALRN, COL2A1, LGR4, ATM, EZR, SLIT3, ROR1, PLK1, CCND1, FLT4, MIB1,
BTK, GRK5, PLXNA2, VSIG4, DLX2, LEF1, NLK, PDPK1, OTOR, SYK, GRK2, MAPK8IP1, MAP2K4, MAPK15, PRKCQ, HOXB1, TAOK2, SHC1, EPHA7, CSNK2A2, EPHA5, RET, MAP3K7, PRKD1, DLEC1,
MAPK9, ANKRD11, SH2B3, HOXD3, ABI1, BMP2, GRB14, ULK2, TRIB3, CDK9, SIGLEC1, SRD5A2, TEC, PRKAA1, TEK, EPHB6, CDK14, SFRP2, SRC, BMP4, NRK, PIK3R1, TRIB1, USH1G, RYK,
MAPK8IP3, DMRTB1, ABL2, SOX9, LYN, TTN, DLX6, NTN1, CCNB1, TRAF6, INSRR, GRB7, PRKCA, TCF7L2, NCAN, SMAD9, STAT5A, MAP3K10, HOXA5, GNAS, EPHA6, EPHB3, PRKAA2, FGR, MAP3K5,
CCNY, AXIN2, PTPRJ, BMPR1A, STRADB, ASB1, BMP5, CDC42EP5, GUCY2F, UBE3A, ALK, CSF1R, TGFB1I1, YES1, HSP90AB1, ROR2, HOXD11, CAMK2B, SIRT1, WNT6, CSK, HOXA3, SPEG, KDR, SATB2,
ADRB2, MDFI, CDK13, SFRP1, MINK1, HOXB3, TIE1, KREMEN1, NCK2, PECAM1, WNT5A, WNT8B, VAV1, MYLK2, HGF, NHERF1, PRKCE, ESR1, CRX, CBLB, PLAT, AEBP1, HOXD8, PLK3, OBSL1,
SYCP2, PAK3, CSNK1E, THRA, MAP3K2, LAMB1, MYF6, ITGA4, MYLK, SEMA3C, CSNK2A1, CD7, CCN2, FZD2, PKN1, SLIT2, RBP4, MET, MEN1, YY1, ACVR1, IRS2, BRAF, HES7, SRMS,
CDK2, TNS3, TNS2, KSR1, CDK6, SMAD7, TRIM28, NTRK3, LIMK1, LRRK2, PPP2CA, HNF1B, UNCX, PAK2, PTK6, IL16, STK11, ALX1, EPHA2, MAP4K1, CDK5R1, PRR20D, FRS2, SMAD4, MAP3K4,
INPP5D, MAPK11, TOR1AIP1, YWHAE, EVX1, COL1A1, HSP90AA1, UBR2, COL9A1, RAD23B, FOXF2, KDM6B, VAV2, MAPKAPK2, GSK3A, TEX15, FZD10, MAPK8, CDK1, PRKCZ, CDK5, BMPR1B, NCOR1, HCK, JAK3,
HOXA13, CDK4, PRR20B, LYPD3, ACTN1, NCOA3, SOX2, CAPN1, PITX1, ROCK1, CDC37, SH3KBP1, MATK, MPZL1, KIT, TRAF4, PRR20C, CDKN2A, PLAUR, MAP2K6, DYRK1A, NCK1, LAMA4, PPARGC1A, RORA,
INPPL1, BCR, EPHA3, PRKDC, FZD9, JAK1, LTK, BTRC, MST1R, EP300, DUSP4, FRK, TBXT, AXIN1, TLK2, MAP3K11, AXL, HHEX, FOXC1, CER1, RPS6KB1, RAF1, HIPK2, ABI3, WNT9B,
CCNE1, GRB2, TP53, RIPK1, NIPBL, DYRK1B, PDGFRA, IRS1, FGF2, HOXB9, MYC, SF3B1, MAP2K7, ILK, DAZAP2, MAP3K13, WT1
